SITE OF DNA DAMAGE
Homo sapiens, Enrichr library COMPARTMENTS Curated 2025

Set type: proteins located in a subcellular compartment
Resource: https://compartments.jensenlab.org/Search

Genes (123):
ACTR2, ACTR3, ADPRS, AIM2, APLF, ARPC1A, ARPC2, ARPC3, ARPC4-TTLL3, ARPC5, ARTN, ASF1A, ATM, AUNIP, CBX1, CBX3, CBX5, CGAS, CHD1L, CHD4, CNTD1, CUL5, CYREN, DDB1, DDB2,
DGCR8, DYNLL1, ELOA, EPC1, ERCC6, EXD2, GDNF, H2AX, HELB, HELQ, HROB, HTATSF1, HUS1, HUS1B, IFFO1, INIP, INTS3, KAT5, KAT7, KDM4D, LDLR, LMNA, LRIF1, MACROH2A1, MAD2L2,
MBTD1, MDC1, MMS22L, MRE11, NABP1, NABP2, NHEJ1, NKX3-1, OARD1, PARP1, PARP2, PARP3, PARP9, PAXX, PELI1, PHF1, PNKP, POLH, POLK, POLL, POLR1A, PRPF19, RAD17, RAD18, RAD50,
RAD51, RBBP8, RFWD3, RHNO1, RNF138, RNF168, RNF169, RNF8, RPA3, RPA4, SAMHD1, SERPINA2, SETMAR, SHLD1, SHLD2, SHLD3, SIRT6, SIRT7, SLF1, SLF2, SLFN11, SMARCA5, SMARCAD1, SMARCAL1, SMC5,
SMC6, SMCHD1, SPINDOC, STK38, TIMELESS, TONSL, TOPBP1, TP53BP1, TRAIP, UBQLN4, UFL1, UIMC1, VCP, WAS, WDR70, WDR76, WRAP53, XRCC1, XRCC4, XRCC5, ZGRF1, ZMYND8, ZNF83
